Compounds and their targets, Probes & Drugs
Organism: Homo sapiens

PD135120: MGLL (covalent; biochemical pActivity 5.55); FAAH (covalent)
N-3-Chlorophenylmaleimide: MGLL (covalent; biochemical pActivity 5.55); FAAH (covalent)
PD135107: MGLL (covalent; biochemical pActivity 5.57); FAAH (covalent)
N-(o-Tolyl)maleimide: MGLL (covalent; biochemical pActivity 5.57); FAAH (covalent)
PD134879: MGLL (covalent; biochemical pActivity 5.58); FAAH (covalent)
PD170364: MGLL (covalent; biochemical pActivity 5.59; cellular pActivity 5.59)
PD134883: MGLL (covalent; biochemical pActivity 5.62); FAAH (covalent; biochemical pActivity 4.33)
PD135215: MGLL (covalent; biochemical pActivity 5.65); FAAH (covalent; biochemical pActivity 4.21)
Phenyl-1,4-bismaleimide: MGLL (covalent; biochemical pActivity 5.65); FAAH (covalent; biochemical pActivity 4.87)
PD134877: MGLL (covalent; biochemical pActivity 5.66); FAAH (covalent; biochemical pActivity 6.03)
PD135231: MGLL (covalent; biochemical pActivity 5.67); FAAH (covalent; biochemical pActivity 4.07)
PD135224: MGLL (covalent; biochemical pActivity 5.69); FAAH (covalent; biochemical pActivity 4.43)
PD134878: MGLL (covalent; biochemical pActivity 5.7); FAAH (covalent)
PD135122: MGLL (covalent; biochemical pActivity 5.7); FAAH (covalent)
PD135123: MGLL (covalent; biochemical pActivity 5.71); FAAH (covalent)
PD134868: MGLL (covalent; biochemical pActivity 5.75); FAAH (covalent; biochemical pActivity 5.59)
PD135213: MGLL (covalent; biochemical pActivity 5.77); FAAH (covalent; biochemical pActivity 4.78)
PD135128: MGLL (covalent; biochemical pActivity 5.79); FAAH (covalent; biochemical pActivity 5.23)
PD135131: MGLL (covalent; biochemical pActivity 5.81); FAAH (covalent)
N-Arachidonyl Maleimide: MGLL (covalent; biochemical pActivity 5.95); FAAH (covalent; biochemical pActivity 5.66)
PD134872: MGLL (covalent; biochemical pActivity 6.0); FAAH (covalent; biochemical pActivity 4.73)
PD134870: MGLL (covalent; biochemical pActivity 6.01); FAAH (covalent; biochemical pActivity 5.31)
PD135225: MGLL (covalent; biochemical pActivity 6.03); FAAH (covalent)
PD135363: MGLL (covalent; biochemical pActivity 6.05); FAAH (covalent; biochemical pActivity 4.59)
PD134871: MGLL (covalent; biochemical pActivity 6.08); FAAH (covalent; biochemical pActivity 5.7)
PD135240: MGLL (covalent; biochemical pActivity 6.09); FAAH (covalent)
PD134869: MGLL (covalent; biochemical pActivity 6.09); FAAH (covalent; biochemical pActivity 4.8)
PD170357: MGLL (covalent; biochemical pActivity 6.12; cellular pActivity 6.12)
PD135251: MGLL (covalent; biochemical pActivity 6.13); FAAH (covalent); FBP1 (covalent)
PD135366: MGLL (covalent; biochemical pActivity 6.24); FAAH (covalent)
PD170360: MGLL (covalent; biochemical pActivity 6.25; cellular pActivity 6.25)
PD170361: MGLL (covalent; biochemical pActivity 6.29; cellular pActivity 6.29)
PD135249: MGLL (covalent; biochemical pActivity 6.32); FAAH (covalent)
PD135357: MGLL (covalent; biochemical pActivity 6.35); FAAH (covalent; biochemical pActivity 6.01)
PD135248: MGLL (covalent; biochemical pActivity 6.36); FAAH (covalent); FBP1 (covalent)
PD134867: MGLL (covalent; biochemical pActivity 6.36); FAAH (covalent; biochemical pActivity 5.94)
PD134887: MGLL (covalent; biochemical pActivity 6.45); FAAH (covalent)
PD170368: MGLL (covalent; biochemical pActivity 6.49; cellular pActivity 6.49)
PD170367: MGLL (covalent; biochemical pActivity 6.56; cellular pActivity 6.56)
PD135250: MGLL (covalent; biochemical pActivity 6.57); PHGDH (biochemical pActivity 6.24); FAAH (covalent)
